# mmu-miR-224-5p

Organism: Mus musculus
Source: DIANA-TarBase v9

Targets supported by HITS-CLIP (53):
5031439G07Rik, Aak1, Actn2, Ank, Arid2, Arpc4, Asb2, Atp1a2, Atxn2, Azin1, C2cd5, Casd1, Ccne2, Chd4, Chmp5, Clip4, Gpatch8, Gtf2i, Hapstr1, Hipk1, Hnrnph2, Klf9, Mavs, Mib1, Mrpl13,
Mybpc3, Ncoa6, Nrap, Nsd3, Obscn, Pde4a, Plekhf2, Ppp1cb, Prelp, Pygb, Rad23b, Samtor, Sik1, Skp1, Slc20a2, Sntb1, Stat1, Tmem42, Tstd3, Ttn, Ube2j1, Ubxn2b, Uqcrc2, Usp37, Utrn,
Wbp1l, Zbtb5, Zmiz1

Targets supported by qCLASH (3):
Bcl7a, Ptx3, Trappc3
